GO term: extracellular region
Species: Schizosaccharomyces pombe
Database: Gene Ontology annotations
Description: The space external to the outermost structure of a cell. For cells without external protective or external encapsulating structures this refers to space outside of the plasma membrane. This term covers the host cell environment outside an intracellular parasite.
Identifier: GO:0005576
Synonyms: extracellular
Parent terms: is a cellular anatomical structure
Child terms with annotated genes: external encapsulating structure (47); periplasmic space (8)
Aspect: cellular component
Evidence codes: EXP inferred from experiment; IBA biological aspect of ancestor; IC inferred by curator; IDA direct assay; IEA electronic annotation; IMP mutant phenotype; ISO sequence orthology; ISS sequence or structural similarity; NAS non-traceable author statement

Genes annotated directly (27):
- gas2 (1,3-beta-glucanosyltransferase Gas2): is active in, IDA (existence overlaps cellular response to phosphate starvation) PMID:39660919 | located in, IEA
- SPOM_SPAC17G6.03 (phosphoprotein phosphatase): is active in, ISO
- pfl8 (glycoprotein): located in, EXP PMID:16823372; IEA
- mfm3 (M-factor precursor Mfm3): is active in, ISS | located in, IEA
- mfm1 (M-factor precursor Mfm1): is active in, IDA PMID:16288715 | located in, IEA
- agl1 (maltose alpha-glucosidase Agl1): is active in, IDA PMID:11298744; IDA PMID:16911511 | located in, IEA
- pho1 (extracellular acid phosphatase Pho1): is active in, IDA PMID:2381421; IMP PMID:3005272; IDA PMID:3732265; IDA (existence overlaps cellular response to phosphate starvation) PMID:39660919 | located in, IEA
- SPOM_SPAC1039.02 (phosphoprotein phosphatase): is active in, IDA (existence overlaps cellular response to phosphate starvation) PMID:39660919 | located in, IEA
- mfm2 (M-factor precursor Mfm2): is active in, ISS | located in, IEA
- exg1 (cell wall glucan 1,6-beta-glucosidase Exg1): is active in, IDA PMID:20852022; IDA (existence overlaps cellular response to phosphate starvation) PMID:39660919; IBA | located in, IEA
- SPOM_SPBPB2B2.06C (phosphoprotein phosphatase): is active in, IDA (existence overlaps cellular response to phosphate starvation) PMID:39660919 | located in, IEA
- map2 (P-factor pheromone Map2): is active in, IC PMID:8314086 | located in, IEA
- cts2 (chitinase): is active in, IDA (existence overlaps cellular response to phosphate starvation) PMID:39660919; IBA | located in, IEA
- agn1 (cell wall glucan endo-1,3-alpha-glucosidase Agn1): is active in, IDA PMID:15194814; IDA (existence overlaps cellular response to phosphate starvation) PMID:39660919 | located in, IEA
- pho4 (thiamine-repressible acid phosphatase Pho4): located in, EXP PMID:39660919; IEA
- plb1 (lysophospholipase 1): is active in, IC | located in, IEA
- ecm14 (carboxypeptidase): is active in, IBA | located in, ISS; IEA
- asl1 (O-glucosyl hydrolase Asl1): is active in, IDA (existence overlaps cellular response to phosphate starvation) PMID:39660919 | located in, IEA
- SPOM_SPBC21H7.03C (multiple inositol polyphosphate phosphatase): is active in, NAS
- eng1 (cell septum surface endo-1,3-beta-glucanase Eng1): is active in, IDA (existence overlaps cellular response to phosphate starvation) PMID:39660919 | located in, IEA
- psu1 (beta-glucosidase Psu1): is active in, IDA (existence overlaps cellular response to phosphate starvation) PMID:39660919 | located in, IEA
- sxa2 (serine carboxypeptidase Sxa2): is active in, IDA PMID:8736868; IMP PMID:8861202; IDA (part of H minus) PMID:8879048; IDA PMID:9191272; 1 more | located in, IEA
- gto2 (alpha-glucosidase): is active in, IDA (existence overlaps cellular response to phosphate starvation) PMID:39660919 | located in, IEA
- inv1 (external invertase, beta-fructofuranosidase Inv1): is active in, ISS
- adg3 (beta-glucosidase Adg3): is active in, IDA (existence overlaps cellular response to phosphate starvation) PMID:39660919 | located in, IEA
- mel1 (melibiase): is active in, IDA PMID:15580593 | located in, IEA
- bgl2 (glucan beta-glucosidase Bgl2): is active in, IDA (existence overlaps cellular response to phosphate starvation) PMID:39660919 | located in, IEA

Genes annotated directly: is active in, IBA (6):
SPOM_SPBPJ4664.02 isp6 knh1 crr1 psp3 ape2

Genes annotated directly: located in, IEA (19):
ppp16, plb3, fap1, adg2, SPOM_SPBC1348.10C, SPOM_SPBPB7E8.01, SPOM_SPAPB18E9.04C, SPOM_SPCC757.05C, fap2, SPOM_SPBP23A10.11C, SPOM_SPBC21C3.14C, SPOM_SPAC16E8.05C, plb4, SPOM_SPCC306.11, psu2, plb2, plb5, eng2, cbm1

Further genes annotated to more specific terms (32):
rgf2, isp3, mok12, meu10, SPOM_SPAC186.03, bgs4, map4, mok11, SPOM_SPBPB8B6.05C, SPOM_SPBPB21E7.09, bgs3, aah3, gas1, yps1, aah1, pfl9, knh2, pfl3, mok14, tdh1, mde10, pfl4, gto1, omt2, ags1,
mok13, pfl7, gas5, bgs1, pfl6, ecm33, SPOM_SPAC977.12
